GOBP_BRANCH_ELONGATION_OF_AN_EPITHELIUM
Homo sapiens, MSigDB 2026.2.Hs, GO biological process

branch elongation of an epithelium

Exact source: GO:0060602

Members (6):
- FGF10 (fibroblast growth factor 10)
- SIX4 (SIX homeobox 4)
- FGFR2 (fibroblast growth factor receptor 2)
- FGF1 (fibroblast growth factor 1)
- SIX1 (SIX homeobox 1)
- SOX9 (SRY-box transcription factor 9)
